# angiotensin II signaling pathway via AT2 receptor

Organism: Mus musculus
Source: Rat Genome Database Pathway Ontology annotations
Evidence codes: ISO sequence orthology; TAS traceable author statement

Angiotensin II signaling through the angiotensin type 2 receptor (AT2) is less well understood and rather controversial. It appears to counteract AT1 receptor function and promote apoptosis. Alternatively, it may complement the effects of AT1 receptor with deleterious consequences in cardiac pathologies. AT2 receptor appears to function in a G-protein dependent as well as independent manner.

Genes annotated directly (12):
- Erbb3 (erb-b2 receptor tyrosine kinase 3): ISO PMID:20889352
- Zbtb16 (zinc finger and BTB domain containing 16): ISO PMID:20889352
- Agtr2 (angiotensin II receptor, type 2): TAS PMID:10977869; ISO PMID:22949090
- Cnksr1 (connector enhancer of kinase suppressor of Ras 1): ISO PMID:20889352
- Dusp1 (dual specificity phosphatase 1): ISO PMID:18804122
- Gnai2 (G protein subunit alpha i2): ISO PMID:22949090
- Mtus1 (mitochondrial tumor suppressor 1): ISO PMID:20889352
- Slc9a6 (solute carrier family 9 (sodium/hydrogen exchanger), member 6): ISO PMID:20889352
- Timp3 (tissue inhibitor of metalloproteinase 3): ISO PMID:20889352
- Ptpn6 (protein tyrosine phosphatase, non-receptor type 6): TAS PMID:18804122
- Gnai3 (G protein subunit alpha i3): ISO PMID:22949090
- Agt (angiotensinogen): TAS PMID:16286564; TAS PMID:16286568; ISO PMID:22949090

Identifier: PW:0000528
Parent terms: is a angiotensin II signaling pathway
